# Protein tyrosine phosphatases (PTP)

Organism: Drosophila melanogaster
Source: FlyBase gene groups

Eya family protein tyrosine phosphatases (EYA) (1):
- eya (eyes absent)

Cytosolic protein tyrosine phosphatases (CPTP) (8):
- primo-1 (primo-1)
- PTP-ER (Protein tyrosine phosphatase-ERK/Enhancer of Ras1)
- csw (corkscrew)
- CG14297 (uncharacterized protein)
- Ptpmeg (Protein tyrosine phosphatase Meg)
- primo-2 (primo-2)
- Ptp61F (Protein tyrosine phosphatase 61F)
- Ptpmeg2 (Protein tyrosine phosphatase Meg2)

Dual specificity protein phosphatases (DSP) (17):
Cdc14 CG10089 CG13197 CG15528 CG3632 CG7378 EDTP Mkp MKP-4 Mkp3 mtm Mtmr6 PRL-1 Pten PTPMT1 puc ssh

Cdc25 family protein phosphatases (CDC25) (2):
stg, twe

Receptor protein tyrosine phosphatases (RPTP) (7):
Ptp4E, Lar, Ptp52F, CG42327, Ptp10D, Ptp99A, Ptp69D

Identifier: FBgg0000260
Parent terms: subgroup of Protein phosphatases (PPASE)
Child terms with annotated genes: Eya family protein tyrosine phosphatases (EYA) (1); Cytosolic protein tyrosine phosphatases (CPTP) (8); Dual specificity protein phosphatases (DSP) (17); Cdc25 family protein phosphatases (CDC25) (2); Receptor protein tyrosine phosphatases (RPTP) (7)
